Organism: Homo sapiens
Source: miEAA, NPInter mature

microRNAs (4):
hsa-miR-4284, hsa-miR-4294, hsa-miR-431-3p, hsa-miR-645

microRNA set: FBXL13
